Organism: Caenorhabditis elegans
Source: Gene Ontology annotations
Aspect: molecular function
Evidence codes: IBA biological aspect of ancestor; IEA electronic annotation

Genes annotated directly (2):
- tag-340 (START domain-containing protein): enables, IEA
- abch-1 (ABC transporter domain-containing protein): contributes to, IBA

GO term: cholesterol transfer activity
Removes cholesterol from a membrane or a monolayer lipid particle, transports it through the aqueous phase while protected in a hydrophobic pocket, and brings it to an acceptor membrane or lipid particle.
Identifier: GO:0120020
Synonyms: cholesterol carrier activity
Parent terms: is a sterol transfer activity
